G13 Signaling Pathway
Homo sapiens, miEAA, miRPathDB WikiPathways mature

microRNAs (43):
hsa-miR-148a-3p, hsa-miR-3134, hsa-miR-4690-5p, hsa-miR-323a-3p, hsa-miR-3936, hsa-miR-208b-3p, hsa-miR-146a-5p, hsa-miR-101-3p, hsa-miR-30c-5p, hsa-miR-425-3p, hsa-miR-200c-3p, hsa-miR-155-5p, hsa-miR-21-3p, hsa-miR-2117, hsa-miR-3162-5p, hsa-miR-145-5p, hsa-miR-4753-5p, hsa-miR-3914, hsa-miR-5572, hsa-miR-586, hsa-miR-4799-3p, hsa-miR-5590-5p, hsa-miR-7109-3p, hsa-miR-4720-5p, hsa-miR-499a-5p,
hsa-miR-135a-5p, hsa-miR-124-3p, hsa-miR-208a-3p, hsa-miR-1178-5p, hsa-miR-506-3p, hsa-miR-139-5p, hsa-miR-5588-5p, hsa-miR-133b, hsa-miR-126-3p, hsa-miR-185-5p, hsa-miR-144-5p, hsa-miR-3074-3p, hsa-miR-5571-3p, hsa-miR-6868-5p, hsa-miR-203a-3p, hsa-miR-19a-3p, hsa-miR-6881-5p, hsa-miR-582-5p
